# Hspa8

Organism: Mus musculus
Source: miEAA, NPInter mature

microRNAs (31):
- mmu-miR-101a-3p
- mmu-miR-101b-3p
- mmu-miR-106b-3p
- mmu-miR-141-3p
- mmu-miR-17-3p
- mmu-miR-1950
- mmu-miR-1960
- mmu-miR-20b-3p
- mmu-miR-297a-5p
- mmu-miR-297b-3p
- mmu-miR-297c-3p
- mmu-miR-302c-3p
- mmu-miR-30e-3p
- mmu-miR-324-3p
- mmu-miR-432
- mmu-miR-450a-2-3p
- mmu-miR-470-3p
- mmu-miR-509-3p
- mmu-miR-511-5p
- mmu-miR-582-3p
- mmu-miR-653-5p
- mmu-miR-668-3p
- mmu-miR-682
- mmu-miR-690
- mmu-miR-703
- mmu-miR-706
- mmu-miR-717
- mmu-miR-804
- mmu-miR-877-3p
- mmu-miR-883a-3p
- mmu-miR-883b-3p
